Organism: Mus musculus (genes given as human orthologs)
Source: Harmonizome dataset MPO Gene-Phenotype Associations
Set type: phenotype
Association: gene-phenotype associations from phenotyping studies of knockout mice
Measurement: association by various assays depending on phenotype

Genes (8):
- AKT1 (AKT serine/threonine kinase 1)
- ALKBH1 (alkB homolog 1, histone H2A dioxygenase)
- CSF2 (colony stimulating factor 2)
- DLK1 (delta like non-canonical Notch ligand 1)
- ESX1 (ESX homeobox 1)
- PHLDA2 (pleckstrin homology like domain family A member 2)
- PTP4A2 (protein tyrosine phosphatase 4A2)
- SP3 (Sp3 transcription factor)

Set: abnormal trophoblast glycogen cell morphology
any structural anomaly of a glycogen-accumulating trophoblast cell that arises in the junctional zone of the placenta (Mammalian Phenotype Ontology, MP_0008958)
Link: http://www.informatics.jax.org/searches/Phat.cgi?id=MP:0008958
